Organism: Homo sapiens
Source: MSigDB 2026.2.Hs, WikiPathways

Members (25):
- AKT1 (AKT serine/threonine kinase 1)
- EIF4E (eukaryotic translation initiation factor 4E)
- EIF4EBP1 (eukaryotic translation initiation factor 4E binding protein 1)
- MAP2K1 (mitogen-activated protein kinase kinase 1)
- MAP2K2 (mitogen-activated protein kinase kinase 2)
- MAP2K3 (mitogen-activated protein kinase kinase 3)
- MAP2K6 (mitogen-activated protein kinase kinase 6)
- MAP3K11 (mitogen-activated protein kinase kinase kinase 11)
- MAP3K5 (mitogen-activated protein kinase kinase kinase 5)
- MAPK1 (mitogen-activated protein kinase 1)
- MAPK3 (mitogen-activated protein kinase 3)
- MKNK1 (MAPK interacting serine/threonine kinase 1)
- MKNK2 (MAPK interacting serine/threonine kinase 2)
- MTOR (mechanistic target of rapamycin kinase)
- PBK (PDZ binding kinase)
- PIK3CA (phosphatidylinositol-4,5-bisphosphate 3-kinase catalytic subunit alpha)
- PIK3CB (phosphatidylinositol-4,5-bisphosphate 3-kinase catalytic subunit beta)
- PIK3CD (phosphatidylinositol-4,5-bisphosphate 3-kinase catalytic subunit delta)
- PIK3R1 (phosphoinositide-3-kinase regulatory subunit 1)
- PIK3R2 (phosphoinositide-3-kinase regulatory subunit 2)
- PIK3R3 (phosphoinositide-3-kinase regulatory subunit 3)
- PRKAA1 (protein kinase AMP-activated catalytic subunit alpha 1)
- RAF1 (Raf-1 proto-oncogene, serine/threonine kinase)
- TSC1 (TSC complex subunit 1)
- TSC2 (TSC complex subunit 2)

Set: WP_4_HYDROXYTAMOXIFEN_DEXAMETHASONE_AND_RETINOIC_ACIDS_REGULATION_OF_P27_EXPRESSION
4 hydroxytamoxifen dexamethasone and retinoic acids regulation of p27 expression
Exact source: WP3879
